Cell type: Cancer stem cell, Breast, Breast Cancer
Species: Homo sapiens
Database: CellMarker 2.0
Papers: Prognostic impact of ALDH1 in breast cancer: a story of stem cells and tumor microenvironment. Breast cancer research and treatment 2009 (PMID 19911270) | Expression of CD133, PAX2, ESA, and GPR30 in invasive ductal breast carcinomas. Chinese medical journal 2009 (PMID 19951611) | Multiple lineages of human breast cancer stem/progenitor cells identified by profiling with stem cell markers. PloS one 2009 (PMID 20027313) | Nicotine increases cancer stem cell population in MCF-7 cells. Biochemical and biophysical research communications 2010 (PMID 21055391) | Epigenetic control of the basal-like gene expression profile via Interleukin-6 in breast cancer cells. Molecular cancer 2010 (PMID 21092249) | Expression of the stem cell marker ALDH1 in BRCA1 related breast cancer. Cellular oncology (Dordrecht) 2011 (PMID 21336637) | Clinicopathologic correlation of cancer stem cell markers CD44, CD24, VEGF and HIF-1alpha in ductal carcinoma in situ and invasive ductal carcinoma of breast: an immunohistochemistry-based pilot study. Pathology, research and practice 2011 (PMID 21802218) | Screening of peptides bound to breast cancer stem cell specific surface marker CD44 by phage display. Molecular biotechnology 2011 (PMID 21979823)
Tissue: Breast
Condition: Breast Cancer

Marker genes (46):
- FUT4 (fucosyltransferase 4): reported as CD15; experiment (PMID 28399903)
- MYC (MYC proto-oncogene, bHLH transcription factor): review (PMID 32754274)
- PROM1 (prominin 1): reported as CD133; experiment (PMID 19951611, 21092249, 23036368, 24362879, 26515729, 26625750, 26893363, 28166194, 28243121, 28399903, 28719381, 28870198); review (PMID 33188876)
- VIM (vimentin): experiment (PMID 31092822)
- MME (membrane metalloendopeptidase): reported as CD10; experiment (PMID 28719381)
- SOX2 (SRY-box transcription factor 2): experiment (PMID 24297508, 26498353, 27917009, 28719381, 28965964); review (PMID 25940879, 34589282)
- NECTIN4 (nectin cell adhesion molecule 4): experiment (PMID 28600142)
- ABCG2 (ATP binding cassette subfamily G member 2 (JR blood group)): review (PMID 33188876)
- ITGA6 (integrin subunit alpha 6): reported as CD49f; experiment (PMID 23768049); review (PMID 33188876, 33271295)
- GLI-1: review (PMID 33188876)
- CD34 (CD34 molecule): experiment (PMID 28719381); review (PMID 25940879)
- ALDH1A3 (aldehyde dehydrogenase 1 family member A3): experiment (PMID 27917009, 31092822)
- ERBB2 (erb-b2 receptor tyrosine kinase 2): review (PMID 33271295)
- FLOT2 (flotillin 2): reported as ESA; experiment (PMID 19951611, 20027313); review (PMID 25940879)
- PROCR (protein C receptor): experiment (PMID 20027313)
- ALDH: experiment (PMID 21055391, 28579829, 31092822, 34315857); review (PMID 33271295)
- CD200 (CD200 molecule): review (PMID 33188876)
- ESR1 (estrogen receptor 1): experiment (PMID 34611125)
- VEGFA (vascular endothelial growth factor A): reported as VEGF; experiment (PMID 21802218)
- ALCAM (activated leukocyte cell adhesion molecule): reported as CD166; review (PMID 33421449)
- Nestin: review (PMID 25940879, 33188876)
- CXCR4 (C-X-C motif chemokine receptor 4): review (PMID 33188876)
- GD2: experiment (PMID 22585577)
- THY1 (Thy-1 cell surface antigen): reported as CD90; experiment (PMID 31092822); review (PMID 33188876)
- EPCAM (epithelial cell adhesion molecule): experiment (PMID 34611125)
- SOX9 (SRY-box transcription factor 9): experiment (PMID 31092822)
- Connexin 43: review (PMID 33188876)
- PGR (progesterone receptor): experiment (PMID 34611125)
- CKAP4 (cytoskeleton associated protein 4): experiment (PMID 28719381)
- PODXL-1: review (PMID 33188876)
- KDM1A (lysine demethylase 1A): reported as LSD1; experiment (PMID 28965964)
- CD44 (CD44 molecule (IN blood group)): experiment (PMID 21092249, 21802218, 21979823, 22464177, 22761812, 23036368, 23053657, 23056395, 23112116, 23543868, 23768049, 23799994); review (PMID 22459349, 25940879, 27640754, 31698088, 31722999, 32754274, 33188876, 33271295)
- ALDH2 (aldehyde dehydrogenase 2 family member): experiment (PMID 34611125)
- GTAT3: experiment (PMID 31092822)
- NANOG (Nanog homeobox): review (PMID 25940879)
- POU5F1 (POU class 5 homeobox 1): experiment (PMID 28719381)
- GLI1 (GLI family zinc finger 1): experiment (PMID 28965964)
- CD24 (CD24 molecule): experiment (PMID 21802218, 22464177, 23036368, 23053657, 23056395, 23112116, 23543868, 23768049, 23799994, 24055090, 24099815, 24144739); review (PMID 22459349, 25940879, 27640754)
- ITGB1 (integrin subunit beta 1): reported as CD29; review (PMID 33188876)
- LGR5 (leucine rich repeat containing G protein-coupled receptor 5): experiment (PMID 26086949)
- KIT (KIT proto-oncogene, receptor tyrosine kinase): reported as CD117; review (PMID 33188876)
- Feline sarcoma-related tyrosine kinase: experiment (PMID 28554844)
- ALDH1A1 (aldehyde dehydrogenase 1 family member A1): reported as ALDH1; experiment (PMID 19911270, 21336637, 22464177, 22761812, 23036368, 23053657, 23112116, 24055090, 24461456, 24596390, 24938375, 26170011); review (PMID 32754274, 33188876)
- ALDH6A1 (aldehyde dehydrogenase 6 family member A1): experiment (PMID 34611125)
- BMI1 (BMI1 proto-oncogene, polycomb ring finger): experiment (PMID 31092822); review (PMID 33188876, 34589282)
- ITGB3 (integrin subunit beta 3): reported as CD61; review (PMID 33188876)
